TGA9 (AT1G08320) (part 1 of 2)
Arabidopsis thaliana, AGRIS AtRegNet

DAP-seq targets, PMID 27203113 (3753):
AT5G42760, CYCD5;1, AT1G58265, GATA2, AT4G38405, AT2G21040, MUG6, ZIP3, PCK2, AT5G40470, AT5G27460, TRFL5, PMEPCRF, AT3G15940, AT1G23160, AT5G19240, AT5G48700, THIC, AT5G66790, AT2G18860, AT5G11242, SCC3, AT2G11950, AT5G25490, WRKY70,
MYB73, GRX480, SGR5, AT1G74460, ACLB-2, AT5G18800, AT5G48430, AT1G01980, AT5G38290, AT3G11640, GT18, NUDT10, PLAT2, AT4G19150, AT4G24265, PSI-P, AT2G15380, AT1G77280, E13L3, AT5G41890, AT1G76800, JAL33, AT4G22820, AT4G11210, AT2G04150,
CYP71A27, RDR1, ALPHA-VPE, ALDH2C4, AT5G63390, AT3G05937, cwINV4, AT1G65050, OTP81, ENODL1, AT2G03380, AT5G47030, AT2G03300, ATCHR12, GSTU24, CPI1, AT3G58670, TET14, AT5G32089, TCH2, AT3G05640, MTO3, AT5G64650, AT2G41190, AT4G09644,
GGH3, AT4G26030, THE1, AT5G14080, CIPK12, AT3G06340, AT5G03220, UBC16, ARF9, AT2G16310, GH3.4, RR22, DHDPS1, AT1G53010, PCC1, ORG1, AT3G30380, EMB1968, AT2G42365, AT1G52942, TCP10, AT1G22600, AT1G33102, AT1G07650, AT3G10310,
AT5G55570, RHA1B, AT3G04640, AT3G46375, AT1G64380, AT2G35310, ZIP4, AT2G32350, AT4G39700, AT5G60050, AT5G28821, AT2G28280, PRP4, SOUL-1, AT1G29060, AT2G06710, AT1G21290, AT2G05790, HST, AT2G15590, CHX27, AT4G39720, HB-7, AT1G03940, NUDT18,
AT1G50732, CYP710A2, LOH1, AT1G63290, AT1G72290, AT5G34833, AT3G59330, PANC, AT3G21600, AT1G77810, PAP20, FMO, NRT1:2, ATG3, GDU3, AT3G14380, TADA, AAE16, AT3G53040, NTF2A, AT1G05575, GSTF6, ARF11, PMDH2, PSKR2,
RLK902, CYP708A1, GATL3, AT1G10020, AT1G29640, TRS120, APX1, AT5G16870, BHLH92, FAD6, SCL3, AT5G33442, AT4G15020, AT5G41550, AT1G31990, AT2G43220, CKX7, AT4G25180, AT1G42200, PP2-A11, FLA16, EPC1, AT4G38480, AT3G26935, AT5G18850,
WRKY51, AT3G28420, OTLD1, AT1G51645, AT4G13010, AT3G52690, AGO2, AT1G10180, AT3G61840, AT3G28330, AT3G28010, AT3G55940, AT1G31319, AT5G21280, AT4G27220, AT4G07458, HIT1, UGE1, AT4G24130, SWEET11, AT5G05180, MYB13, RTL3, IDD11, UGT73D1,
AT1G17860, ANTR2, EIF4A-2, AT5G64490, AT4G38401, AT5G66770, AT5G35680, AT5G16740, AT3G09930, AT5G23250, TAR1, TRN1, TPPJ, AT5G37990, DOF2.4, AT4G12005, WRKY67, AT2G26500, AT3G49040, AT2G41020, AT2G03937, ADT5, HB-8, PID2, AT3G11380,
AIRP2, SQP1, JAZ11, CHX23, CRK36, AIR12, ANK, AT1G74580, SGB1, CRK42, ERD2, AT4G27450, TSD2, HAI1, EDA8, CBSX5, AT5G40690, AT1G61930, PEN3, AT3G01520, RDM1, SK19, AT2G23230, AT5G42570, AT3G06590,
OBP2, AT1G04040, AT5G37560, LBD16, AT1G14950, PIP2E, AT3G57540, WRKY38, FUT4, MYB30, AT1G05040, AT4G03540, CLV3, ABCB3, BAK1, LHT2, AT1G41760, AT1G69800, B70, CYP714A2, CYP712A1, LPA1, SNRK2.3, AT1G50650, LAC1,
ECIP1, SIB2, DAD1, AT2G38510, AT5G19120, AT1G70209, CYCD7;1, AT5G49860, AT5G11940, PSK1, MLP165, AT1G64255, WRKY62, CYP97A3, MIR419, HSI2, AT1G13470, TPS1, CYP94B1, AT1G22730, AtIPCS1, AT5G42677, AT4G11990, FT, ABCB19,
AT5G23110, DIN10, AT3G42160, AT5G45475, AT1G54310, PIL2, AT1G73620, AT2G05800, MIR158b, PRR7, TGA9, AT1G55380, AT3G45180, MIOX1, PIP5K6, AT5G37430, HAC2, AT5G57567, AT4G18250, AT4G26310, ABO3, AT1G72125, UCP5, AT1G44050, HSA32,
CM1, AT3G29240, AT4G02090, TIR1, PTR4, AT5G12060, AT4G02000, AT3G33005, AT5G57070, AT1G68180, AT3G26130, AT2G46550, BHLH101, AT1G43330, AT4G38280, AT3G48480, SHL1, AT3G05905, AT3G13000, ABCB21, RPI2, AT1G17410, AT2G15695, AT3G13930, AT5G67620,
PDV2, AT5G06580, AT2G17860, AT4G33770, CML23, AT1G47300, DCF, PR1, PERK11, AT5G65445, AT5G24480, CAF1b, HPR, AT4G34920, AT4G07452, NCED4, AT4G06700, DOF1, AT5G67220, AT4G14165, AT5G01030, AT3G20340, CRF6, AT1G80030, NAC045,
AT4G29905, AT1G11040, NAC102, FTIP1, TIL, AT2G01640, AT2G12410, ASY3, WRKY66, AT5G02450, AT3G14910, CLT2, AT3G26539, AT2G44800, AT1G43897, HA3, ENT6, FAD3, AT3G24517, AT5G42280, DAA1, AT3G50910, AT4G22800, AK-HSDH I, ABCB12,
HWI1, ESL1, AT3G57620, AT1G62181, PLDDELTA, AT3G31909, AT5G61180, BLOS2, AT2G47010, AT5G55045, AT1G71210, AT4G36460, AT3G02340, AT3G47341, AT5G49680, AT5G22700, MC9, AT5G19257, HTB11, SOS3, AT1G03230, DIC3, AT3G05770, AHL22, AT2G25760,
AT1G67855, AT4G08555, CIP4, SYP61, Hsp70-2, AT1G54920, AT5G07260, WAKL4, U60.1F, AT3G27270, SAD2, AT1G56080, AT3G27880, AT3G24518, AT2G36780, AT1G11230, AT3G18860, AT1G49850, AT2G31050, AT3G22970, AT3G29782, AT3G03960, TEL2, ZFP6, AT5G22450,
AT2G13350, ICE1, AT3G59580, AT2G46375, AT3G21933, AT2G46670, PAP19, SPL4, ABH1, GBF2, AT5G35526, AT1G42590, FHY1, ABCG40, AT2G22530, AT5G24350, NHX2, MRL7, CYCJ18, AT4G18340, AT3G60380, CP33, CDL1, AT5G22050, HSP17.6II,
ATHM2, AOX1B, AT3G21210, AT4G17280, AT5G15500, DEG4, AT1G50630, AT2G14630, OBP1, AT5G63941, CYCD3;1, RAC2, AT5G50040, AT5G22090, AT5G63130, AT2G32870, AT1G42710, BMY3, CCB1, AACT1, AT4G13100, KCO2, AT3G54680, ZIP2, SVL2,
LOV1, ATTPPA, AT3G06470, AT5G58800, TIN1, AT1G44000, AT2G18570, HB25, AT5G53135, WRKY54, AT3G33055, AT2G30310, AT3G21340, AT2G05760, AT3G20680, PPOX, AT5G18450, PDIL2-2, AT5G40670, AT5G01070, AT3G61160, AT4G08210, MP, F8H, AT3G62780,
AT5G35100, AT4G23880, AT1G51290, AT1G17620, AT3G15920, AT3G44810, KUF1, AT1G56145, AT3G07120, AT1G64920, AT5G49700, AT3G26370, AT4G00305, PSAE-2, EXPA16, AT1G13609, AT1G04171, CNX7, GRI, AT5G14690, AT5G63080, LARP6b, OFP12, TAS1A, AT1G67760,
LACS9, GILP, AT1G52960, AT1G55221, PME1, AT3G09550, AT4G17215, AT3G30160, AT2G15500, AT1G49900, G6PD2, ICL, OVA6, AT1G05370, PFD6, BGLU28, GSL1, AT4G19420, AT2G13460, AT2G06840, EMB93, AT1G67250, AT2G41342, RBCS2B, AT5G51280,
LEA7, AT3G13310, AT2G32880, NAC083, AT1G29660, emb2386, AT1G30580, TERT, AT1G69250, AT4G04313, GATA13, ASIL2, WSD1, AT1G79915, APG5, AT1G15560, WOX13, MUG3, AT1G60130, AT3G12460, AT1G62422, AT4G08336, AT1G36850, AT4G27790, WES1,
AT5G09840, AT1G47970, AT2G37810, AT2G32360, AT1G06020, AT2G44210, AT1G53640, LACS7, AT5G43150, CNX3, AT1G26390, GIP1, AT1G23205, MUG8, AT2G24420, AT1G49920, AT2G24510, AT1G17495, AT2G30820, AT1G68670, AT5G37540, GPX6, AT5G44360, AT5G48900, AT5G49690,
AT4G25330, AT4G09012, AT1G51540, AT5G59050, GGPS6, AT1G18310, AT1G11480, SCY2, GSA2, RBOHB, GSTU1, AT3G42150, ALMT9, AT2G02830, AT3G04500, MRL1, PUP11, AT3G57830, CALS1, WNK6, SESA3, AT3G49820, AT3G12440, SSI2, AT2G01410,
AT5G01542, AT3G03420, AT1G21475, AT5G03750, AT1G22403, CIPK16, AT3G44717, LTA3, AT3G55605, AT1G04800, AT4G21950, AT1G65483, HMGS, AT3G13335, AT5G59740, MYB31, AT2G43700, AT3G08670, AT2G05025, JMJ18, AT3G52360, THI2.1, TPPH, DAL1, AT4G18920,
AT5G49050, AT5G62820, ANNAT7, AT2G41710, AT2G22610, AT4G20080, AT4G21903, AT3G56880, COL3, AT5G57510, AT3G12545, CRY3, TCP5, AT2G04680, CSLA02, AT3G19070, AT3G29156, AT5G43540, NF-YC9, AT1G34100, eIF4E3, AT2G39795, ST2B, AT5G44569, BEE2,
AT1G70380, PTAC13, AT5G07870, AT5G07020, AT1G02391, NGA1, AT5G16340, AT1G56555, AT2G25970, AT2G20835, CPK5, AT5G40800, AT5G23665, ABCG34, AT3G51980, AT4G20840, ALA1, AT5G17090, NF-YB5, SEOa, AT3G58795, AT5G37250, PSAN, UGT71B5, AT5G65580,
NIG1, AT5G58980, AT2G02440, PBCP, AT3G07510, FRS3, LON4, NAC057, AT2G01008, AT2G13580, AT3G56140, AT2G42560, AT1G30170, AT5G50780, AT1G34580, RLP56, AT2G39400, AT1G32570, TGG2, AT2G04180, AT1G51210, AT1G11120, AT1G50930, OPS, UBP13,
SS2, AT2G43120, KNAT4, SKS6, GDPD2, AT5G38000, AT2G21480, AT2G23200, AT5G39920, AT1G14960, AT5G51830, AT2G34355, AT5G43910, RHD4, BOP2, AT5G22270, AT2G08986, AT5G47060, MUR3, ABCG1, AT1G56210, AT3G18940, AT4G26400, AT1G74140, TTL,
HEMA2, AT5G35690, AT5G06750, AT4G39130, AT1G22440, NAC066, AT2G05680, AT5G05600, PHR1, AT4G04630, AT5G42500, STIPL1, ZIP5, BXL2, AT3G59110, AT4G35170, AT1G65720, AT5G34849, YLS5, FAF4, AT3G28510, AT3G51200, TGA7, SDG29, AT2G30840,
AT2G43480, AT5G58680, TAF11b, AT4G10500, AT5G05300, UPL7, AT4G21010, RAD9, AT2G45630, BBD1, AT5G49560, AT1G11090, RLP11, AT5G03100, AT4G20230, AT3G47830, AT3G15548, AAE5, WRKY69, ADF9, PHYLLO, AT5G45640, SAP10, AT1G58310, APRL7,
AT5G26810, VHP2;2, AT1G08670, GID1B, AT5G61820, PETE1, AT2G47200, AT1G14640, PERK2, FRD3, HYR1, AT3G06330, AT5G14240, GLK2, AT4G16430, SARK, AT3G22968, AT5G58900, AT1G06860, AT1G08210, CID6, AT5G37445, AUX1, AT2G41610, AGP10,
GGT4, EMB2820, AT4G12370, AT2G15610, HDG3, AT2G33690, AT3G01260, RMA3, AT1G23910, AT3G57970, RPL27, CYP705A5, AGO3, AT5G59770, SPY, AT1G35930, AMT1;5, ZFP4, CHIA, ERF8, AT5G04480, IDD5, FRL2, DOGT1, CYP707A1,
AT3G59850, OZF2, HTA13, ARF1A1C, AT3G54000, AT5G43870, RGF5, TBL22, SUVH7, XSP1, AT2G37370, CYP86C4, AT5G10150, GH9A1, MYB305, AT3G56870, RKP, GMII, AT2G43870, ATPMEPCRB, AT3G49370, AT1G27050, AAP7, GLDH, AT2G36916,
BARD1, AT4G14600, SIM, AT2G47485, EMB25, AT3G56408, AT3G61280, PHB3, AT3G22910, TSF, AT1G42852, SEC8, WRKY75, AT2G40600, AT2G44304, PG1, AT5G67410, AT3G17100, DSK2, CRH1, AT1G06148, HEC2, AT5G51560, emb2734, AT1G43030,
LFY, AT1G48330, COR314-TM2, PBA1, CYP72A13, AT2G09800, MRH6, AT3G31317, AT4G14060, OPR3, AT1G78020, AT1G52330, ABCA12, EDA6, AT1G30282, AT5G61190, AT2G42750, AT5G49180, AT5G60530, AT1G80530, AT5G17000, AT3G49970, ABCC5, AT3G21781, AT4G24610,
AT5G62780, AT2G24110, SRF3, AT3G53402, AT5G24210, AT4G15260, GBF6, AT5G52960, AT5G17100, AT3G22800, AT2G23890, MAPKKK7, ADS1, AT5G35555, AT5G22490, AT3G12900, ZIP10, FUC95A, GATA4, AT1G05450, AT1G36230, AT3G20640, AT3G11800, AT3G46470, NTL8,
AT3G48950, AT3G30170, AT1G47317, AT1G18120, GPAT5, BPC3, AT3G15357, CXE16, UGT74F2, AT5G57625, AT4G20250, AT3G06750, FTM1, scpl33, MIRO1, AT4G05360, TAA1, NIP4;1, ALS3, AT3G59765, PRA8, RD21A, AT5G62720, p24beta2, AT2G22590,
AT3G06130, IKU1, AT4G29850, AT5G46295, PP2-A8, PSBO2, AT5G46890, AT3G27970, AT1G31670, PTAC17, AT3G26350, LPR1, AT5G65260, AT4G28380, UGT76B1, AT5G28280, AT5G13900, PEN2, MUR1, AT3G22560, RLP57, SAG29, EXL6, AT5G39000, GATA15,
VIT1, AT3G02010, AT5G42930, NAC076, MYB2, PP5.2, PnsL2, TPS11, AT5G64401, AT5G45905, CPL5, AT4G13030, AT1G16870, HSP1, EMB2369, TRM8, CYP71B3, AT1G03700, AT1G14330, AT5G42250, SUP, AT4G00005, AT2G25737, AT5G27800, AT1G56242,
AT1G09750, XND1, LCR54, AT1G76600, AT1G56060, AT5G04960, AT4G08956, MEF18, ATAF2, BAM6, MBD7, CIA2, DFL1, AT1G28720, AT1G01225, AT3G27400, KCO1, AT5G52500, GASA6, MAPKKK17, AT1G16500, AT5G62580, AT5G02860, GMD1, HSD5,
AT3G44080, HSFA9, AT1G75740, XF1, BNS, CRR42, AT2G18520, TRFL8, KNAT6, AT5G07170, AT3G47875, JKD, ATL5, AT5G24890, AT5G51770, ARI6, AT1G62420, GLTP3, AT3G02370, AT4G08967, AT3G22720, LSH6, MYB74, ISU1, AT5G62770,
GRF2, IQD13, AT1G77730, PP2-A13, AT1G33750, BBX27, AT3G51000, AT1G05650, GATA27, AT5G45180, AT1G30515, AT5G14720, AT5G25930, AT5G39770, AT3G48240, AT4G04550, AT1G66475, AT2G17940, CP1, AT2G07880, AT3G25725, AT5G53330, ACX2, AT1G38149, NF-YB13,
AT5G49840, AT1G72855, PUP10, AT2G27660, AT1G15670, AT2G19400, AT5G20090, GAMT1, AT3G15700, AT4G16630, AT4G28790, AT1G77200, AT4G38340, AT3G29205, AT3G25810, AT3G01430, AT4G25835, AT1G62870, ATBRXL2, SRG3, ATIM, AT5G06470, MIR167a, AT2G04852, WRKY23,
AT3G58450, AT2G32905, CSLA11, AT4G33820, MIR164c, AT1G73130, AT2G25780, AT2G48160, AT1G13340, AT1G12423, AT3G52050, ACS2, PP2-A15, AT5G08780, AT5G42510, AT1G11210, AT3G02960, LOX5, EXL3, YDA, AT1G27420, UMAMIT3, AT5G25530, AT5G37473, ETR1,
AT5G42110, AT1G51355, AT4G35130, SERAT2;2, SOL1, AT3G10912, AGO1, AT2G22960, FKF1, RH1, PPDK, AT5G18980, ARI13, CYP86A7, AT3G41979, ACR12, AT3G62860, AT5G22150, WPP1, AT2G28780, SPS2F, HCF152, AT3G59120, AT3G49190, AT2G33630,
PIL5, AT5G41980, AT3G19660, AT4G16140, AT5G66430, CYP94B3, BAP2, AT1G26976, NF-YB11, PER64, AT1G30820, AT2G23755, UBA1, AT4G36790, AT2G27340, AT4G32800, HAT14, CSP3, AT3G18350, SAH7, AT5G43066, AT4G35430, AT5G59070, EDA12, CYP72A15,
AT1G21590, GSTU26, AT3G02430, WR3, AT5G28285, ERF13, AT3G25720, AT1G72416, AT5G26673, scpl20, IGMT5, AT2G41550, ABCI14, AT1G15825, AT5G62950, FKBP13, AT5G38460, CKL2, NIP1;2, AT5G47180, BR6OX2, DOX1, CML37, AT2G16140, AT5G22470,
AT3G04525, MLP329, AT2G46300, AT2G38390, CIPK22, AT5G60190, AT3G52060, RR2, AT3G07340, AT2G29810, AT4G22285, CYP706A4, AT4G12050, PAP8, IBR10, CYP89A6, AT3G01690, HSFA3, AT1G63300, MIR839, AT4G38040, TPPD, AT5G38790, OFP16, MIR397a,
HEME2, NRPE7, AT5G60430, AT2G01913, AT2G20360, OTP85, CYP96A12, AT4G25040, BBX29, AT3G17830, GRXS13, AT1G08900, AT3G63233, AT1G27150, AT1G16940, YUC1, SRF4, AT2G35840, AT4G18596, SMB, AT4G11876, ARA1, CYP714A1, UMAMIT29, AT2G17060,
AT1G70740, AT5G04460, AT3G21590, AT1G12244, AT4G21926, LRL2, AT5G31804, AGF2, HAI2, ZFP8, TTL4, MAPKKK15, ERF5, SOB3, CKX2, AT5G01760, AT4G16400, RHS12, AT5G60680, AT4G32030, UMAMIT32, BZIP53, AT1G31030, AT5G59990, AT5G39350,
GT72B1, AT1G22120, BSK11, EIF3C, AT1G14130, AT1G71180, AT2G34340, DOF6, AGL8, AT2G19410, ACHT5, AT3G04270, AT2G14605, PGSIP3, AT1G52590, WAKL2, SHA1, AT3G01329, PSD3, AT3G25597, AT3G55140, BAM4, AT2G48030, ERF9, AT1G20490,
HSD3, AT3G59040, AT1G37113, AT1G70720, AT1G03220, AT1G62886, AT5G24450, AT1G50590, AT5G23930, MLO11, AT2G36630, LHT7, AT5G09830, TFL2, AT5G28287, SHN3, AT1G16800, AT1G02360, AT3G49790, CPN20, CAT2, AT2G23100, AT4G07686, AT1G48610, BGLU33,
AT1G18210, AT1G17680, ALP, AT1G48080, AT1G54600, AT3G46570, FIM1, AT5G45630, AT2G27229, AT5G37490, STP6, DJ1B, AT5G22560, AT4G06549, AT4G15520, AT4G28890, AT1G69170, PCNA2, AT4G26210, AT2G14080, AT1G30640, AT4G22810, AT5G06520, MKK9, AT5G04020,
AT1G73390, AT2G46520, AT5G62760, AT1G27660, AT1G73875, AT2G39725, ATG8G, AILP1, AT2G17710, AT1G12050, AT5G50460, UMAMIT12, SPA1, AT1G64035, AT1G06030, AFH14, XRCC2, AT5G14390, PLDBETA2, emb1138, SAR1B, SDG14, AT3G12430, AT2G14290, AT2G24550,
AT1G47470, AT5G18200, TUB5, Pol{lambda}, LIN2, PHO1;H1, CER1, CLASP, NF-YB6, CYP86A4, WRKY46, UBC32, AT1G48090, AT1G07870, CYP71A20, ETP1, AT5G07970, AT5G34930, AT3G59480, AT1G77640, AT3G22440, AT5G22070, AT5G60010, AT3G14160, PAE1,
GALS2, ATPMEPCRC, AT4G20730, AT5G18840, AT5G60520, ST2A, AT1G69680, AT5G05140, CPL3, AT5G27760, AT4G03600, AT5G25840, AT3G45310, FBS1, AT1G80910, AT1G13930, PTAC18, NDT2, AT1G07100, AT2G39870, TCP17, AT1G68526, ORP4A, AT2G05920, HP6,
AT1G12510, AT1G68440, UMAMIT28, AT1G44941, CYP91A2, AT4G15740, AT2G17670, UMAMIT36, ACR6, MLP328, AT2G28510, AT4G37445, AT3G49980, AT4G39420, NTT, AAE14, ARL, NADK1, AGO5, AT1G47485, AT2G37190, AT5G66720, HEXO3, UKL2, ACA5,
AT3G48390, AT2G43590, BIG, AT1G26900, SULTR3;1, AT3G07760, CYP71B14, GT2, CRU3, AT3G51120, AT1G35181, RIPK, AT3G28560, AT2G19890, AT3G14840, AT1G30784, SYCO ARATH, CYP710A1, AT5G02580, LAC8, IQD22, AOX1C, AT4G16500, AT1G13640, RABA4a,
CID8, SCA3, AT3G01860, AT3G28590, bHLH071, OPR1, bZIP52, AT2G39865, AT3G05080, AT3G06480, AT5G56240, AT3G14067, AT4G13180, AT4G17900, AT3G17680, COB, TBL42, AT4G32380, AT1G20800, AT5G06360, AT1G67105, HAM3, PYL7, AT3G26140, AT3G27800,
SPDS2, PUM22, AT3G10580, AT4G30060, JAC1, AT2G23808, AT5G23890, AT3G19240, MAPKKK14, AT4G22560, LRE, ATG8B, DAW1, AT5G16410, CYP71B19, AT5G47360, AT3G42796, GA2OX4, KRP6, AT1G04420, AT1G45063, AT2G41160, BLH5, AT4G18580, AT4G10414,
NIA2, SCL8, AT2G24690, AT1G43820, CYP96A5, HAC5, CALS5, ZAT6, MYB36, GA1, AT5G07610, UGT84A1, AT1G05785, AT3G11580, AT1G26890, AT4G09745, AT4G24600, AtPOT1a, AT2G47720, PLL3, TH7, AT3G20555, ARAD1, TGA1, PRD3,
AT4G24630, CYP96A14P, AT4G26480, AT2G36300, AT3G16750, UCH1, AT1G35890, bZIP44, AT3G20800, VND7, AT5G17960, AT1G78230, RPF3, AT2G15360, AT5G03660, AT1G68500, AT5G57950, SHT, ERF6, AT5G39730, PP2-A14, PME2, MYB12, SIP1, AT4G20000,
UGT88A1, AT3G60490, MYB117, AT5G09370, AT4G32295, XPL1, FAD7, ABCC4, AT2G10802, AT4G39140, AT2G47330, AT3G54150, AT5G01170, PIN5, BRG3, AT5G54890, RGL1, AT5G18610, AT5G01470, GBF3, DES-1-LIKE, SEC, AT2G41870, AT4G05497, AT1G26773,
UGT75B1, AT4G22770, AT1G77145, PSK4, AGT3, STP14, NAC2, AT5G15140, AT5G08670, PMT5, AT5G46595, AT2G33710, TPPG, CRA1, CRK2, AT2G28920, PPC1, CDF2, AT1G61660, emb2731, AMY2, AT2G07150, HA4, AT1G14430, PHE1,
AT3G26510, AT3G28705, AT3G06310, AT4G11970, AT3G50651, AT3G52510, AT3G05155, AT5G35965, CYP78A9, AT1G16830, AT4G30020, ATRER1A, BRX-LIKE3, AT4G27360, AT1G37020, AT4G23090, SEC22, MYB45, AT3G14830, TOC132, AT4G29370, FASS, AT5G17350, DMR6, AT4G11730,
AT1G53400, AT3G03080, AT1G49330, AT3G10510, AT5G07860, MOS14, AT1G27060, AT5G67010, AT4G13970, AT3G62570, AT1G11770, AT2G24560, KICP-02, ckl4, AT1G72350, AT5G66050, CSLE1, Cand7, ABCG17, AT3G13610, CRR3, AT2G05770, AT2G44300, AT5G06220, SIB1,
AT3G57020, EIF3K, EBF1, AT1G52320, AT4G21890, AT4G01810, ASG3, SSP5, AT1G02070, AT4G31790, AT1G66553, AT2G39950, AT4G34480, AT2G02400, FLA17, HON5, AT4G32760, WAG2, SRF2, AT1G34030, AT1G72530, AT1G34042, AT2G42140, AT2G37750, AT2G43760,
AT1G11220, AT5G64030, AT3G44093, PDH-E1 ALPHA, AT5G67350, DGK3, AT2G36145, AT5G38540, PDLP4, PYK10, AT1G54095, AT1G60730, AT4G34630, AT2G37950, cPT5, AT1G55820, AT1G32950, TCP15, AT4G31630, AT4G14390, DER1, AT3G17152, AT3G53400, REN1, RBL2,
AT1G48560, ATHB-15, AT1G25390, AT3G19550, AT3G02065, AT4G12830, NACA5, GLYI4, KCS8, DREB2C, NAF1, AT4G27660, AT1G60890, AT2G20670, SDR2, MIR391, ABO6, CYP707A3, FAF3, AT2G24440, AT1G21510, CYP81F2, AT5G64230, CIPK4, AT5G63740,
ABA3, AT4G09170, GulLO3, AT5G49850, AT1G19960, AT5G38500, KUP6, AT2G17000, ACA9, AT2G15690, CHX26, HIPL2, AT4G07460, EIN3, CMT1, AT2G47710, TAF14, AT1G34040, ENODL8, AT5G28545, AT1G61740, PUP4, AT1G67238, AT3G22550, AT1G34050,
AT1G12500, AT1G02990, TIM10, NOXY38, AMSH1, MIR165a, AT5G56960, AT2G25310, AT4G03150, AT3G17530, AT3G09540, MS5, PYL2, PUCHI, SFH12, AT2G37140, PMDH1, AT1G27100, AT4G14500, AT5G66910, GAUT6, AT4G00610, AT2G43090, AT5G22140, PGR5-LIKE A,
BMY2, DIP2, AT4G29090, AT5G32440, AT4G30993, STP1, MGT4, AT5G03820, AT5G06570, AT4G14620, ATG8E, AT1G77780, AT3G20700, AT5G14470, AT5G65170, CPFTSY, AT5G58810, AT1G05510, CRB, IQD26, GPAT6, AT3G46080, AT2G16405, AT4G00124, BZIP61
